20502458-TableS6f
Homo sapiens, Harmonizome dataset GeneSigDB Published Gene Signatures

Study: PMID:20502458
Link: http://genesigdb.org/genesigdb/signaturedetail.jsp?signatureId=20502458-TableS6f
Set type: PubMedID
Association: gene-PubMedID associations by PubMedID of publication reporting gene signature
Measurement: association by data aggregation

Genes (22):
- C1orf105 (chromosome 1 open reading frame 105)
- LRRN1 (leucine rich repeat neuronal 1)
- FNDC5 (fibronectin type III domain containing 5)
- TPM2 (tropomyosin 2)
- PDLIM7 (PDZ and LIM domain 7)
- DES (desmin)
- NES (nestin)
- CHRNA1 (cholinergic receptor nicotinic alpha 1 subunit)
- MYL11 (myosin light chain 11)
- RBM24 (RNA binding motif protein 24)
- PALM2AKAP2 (PALM2 and AKAP2 fusion)
- KLHL41 (kelch like family member 41)
- NEB (nebulin)
- MYL4 (myosin light chain 4)
- ACTN2 (actinin alpha 2)
- MYH3 (myosin heavy chain 3)
- NEXN (nexilin F-actin binding protein)
- ACTC1 (actin alpha cardiac muscle 1)
- ATP2A2 (ATPase sarcoplasmic/endoplasmic reticulum Ca2+ transporting 2)
- TNNI2 (troponin I2, fast skeletal type)
- TNNI1 (troponin I1, slow skeletal type)
- HS6ST2 (heparan sulfate 6-O-sulfotransferase 2)
